GO term: endo-1,3(4)-beta-glucanase activity
Species: Candida dubliniensis CD36
Database: Gene Ontology annotations
Description: Catalysis of the endohydrolysis of (1->3)- or (1->4)-linkages in beta-D-glucans when the glucose residue whose reducing group is involved in the linkage to be hydrolyzed is itself substituted at C-3. Substrates include laminarin, lichenin and cereal D-glucans.
Identifier: GO:0052861
Parent terms: is a beta-glucanase activity
Aspect: molecular function
Evidence codes: IEA electronic annotation

Genes annotated directly (2):
- ACF2 (Acf2p): enables, IEA
- ENG1 (endo-1,3(4)-beta-glucanase): enables, IEA
